# collagen binding involved in cell-matrix adhesion

Organism: Homo sapiens
Source: miEAA, miRPathDB GO Molecular function mature

microRNAs (1):
hsa-miR-29a-3p
